RORB-AS1
Homo sapiens, Enrichr library lncHUB lncRNA Co-Expression

Set type: genes whose expression correlates most with the named gene across public RNA-seq samples
Resource: https://amp.pharm.mssm.edu/lnchub/

Genes (100):
- ABCD2 (ATP binding cassette subfamily D member 2)
- ARHGEF9 (Cdc42 guanine nucleotide exchange factor 9)
- ASTN1 (astrotactin 1)
- ATL1 (atlastin GTPase 1)
- ATP2B2 (ATPase plasma membrane Ca2+ transporting 2)
- BRSK1 (BR serine/threonine kinase 1)
- BSN (bassoon presynaptic cytomatrix protein)
- CA11 (carbonic anhydrase 11 (inactive))
- CACNG8 (calcium voltage-gated channel auxiliary subunit gamma 8)
- CALM3 (calmodulin 3)
- CAMK2A (calcium/calmodulin dependent protein kinase II alpha)
- CAMKV (CaM kinase like vesicle associated)
- CCK (cholecystokinin)
- CCN3 (cellular communication network factor 3)
- CHN1 (chimerin 1)
- CNKSR2 (connector enhancer of kinase suppressor of Ras 2)
- CNTNAP1 (contactin associated protein 1)
- CREG2 (cellular repressor of E1A stimulated genes 2)
- CTNNA2 (catenin alpha 2)
- CYP21A2 (cytochrome P450 family 21 subfamily A member 2)
- CYP46A1 (cytochrome P450 family 46 subfamily A member 1)
- DLG2 (discs large MAGUK scaffold protein 2)
- DLG4 (discs large MAGUK scaffold protein 4)
- DNAJC6 (DnaJ heat shock protein family (Hsp40) member C6)
- ELMOD1 (ELMO domain containing 1)
- EML6 (EMAP like 6)
- FRMPD4 (FERM and PDZ domain containing 4)
- GRIN1 (glutamate ionotropic receptor NMDA type subunit 1)
- JPH3 (junctophilin 3)
- KCNA2 (potassium voltage-gated channel subfamily A member 2)
- KCNA4 (potassium voltage-gated channel subfamily A member 4)
- KCNC1 (potassium voltage-gated channel subfamily C member 1)
- KCNK3 (potassium two pore domain channel subfamily K member 3)
- KCNN2 (potassium calcium-activated channel subfamily N member 2)
- KIAA0513 (KIAA0513)
- KIF3A (kinesin family member 3A)
- KIF5A (kinesin family member 5A)
- KIF5C (kinesin family member 5C)
- MAGEE1 (MAGE family member E1)
- MAP1A (microtubule associated protein 1A)
- MYT1L (myelin transcription factor 1 like)
- NAP1L2 (nucleosome assembly protein 1 like 2)
- NAP1L3 (nucleosome assembly protein 1 like 3)
- NAPB (NSF attachment protein beta)
- NCDN (neurochondrin)
- NCS1 (neuronal calcium sensor 1)
- NDRG3 (NDRG family member 3)
- NPTXR (neuronal pentraxin receptor)
- NR5A1 (nuclear receptor subfamily 5 group A member 1)
- NRGN (neurogranin)
- NSMF (NMDA receptor synaptonuclear signaling and neuronal migration factor)
- OLFM1 (olfactomedin 1)
- PACSIN1 (protein kinase C and casein kinase substrate in neurons 1)
- PDE2A (phosphodiesterase 2A)
- PHF24 (PHD finger protein 24)
- PHYHIP (phytanoyl-CoA 2-hydroxylase interacting protein)
- PNMA2 (PNMA family member 2)
- PNMA8B (PNMA family member 8B)
- PNMA8C (PNMA family member 8C)
- PPFIA2 (PPFI scaffold protein A2)
- PPM1E (protein phosphatase, Mg2+/Mn2+ dependent 1E)
- PRKD1 (protein kinase D1)
- PRRT2 (proline rich transmembrane protein 2)
- PTPN5 (protein tyrosine phosphatase non-receptor type 5)
- RAB3A (RAB3A, member RAS oncogene family)
- RAB6B (RAB6B, member RAS oncogene family)
- RBFOX1 (RNA binding fox-1 homolog 1)
- RFPL1 (ret finger protein like 1)
- RGS7 (regulator of G protein signaling 7)
- RGS7BP (regulator of G protein signaling 7 binding protein)
- RORB (RAR related orphan receptor B)
- RTN1 (reticulon 1)
- SCARB1 (scavenger receptor class B member 1)
- SCN2A (sodium voltage-gated channel alpha subunit 2)
- SCN2B (sodium voltage-gated channel beta subunit 2)
- SCN8A (sodium voltage-gated channel alpha subunit 8)
- SLC12A5 (solute carrier family 12 member 5)
- SLC17A7 (solute carrier family 17 member 7)
- SLC1A2 (solute carrier family 1 member 2)
- SLC23A2 (solute carrier family 23 member 2)
- SLC45A1 (solute carrier family 45 member 1)
- SLC4A10 (solute carrier family 4 member 10)
- SLC6A7 (solute carrier family 6 member 7)
- SMIM43 (small integral membrane protein 43)
- SNAP25 (synaptosome associated protein 25)
- SNAP91 (synaptosome associated protein 91)
- SNCB (synuclein beta)
- SPOCK1 (SPARC (osteonectin), cwcv and kazal like domains proteoglycan 1)
- STX1B (syntaxin 1B)
- SULT4A1 (sulfotransferase family 4A member 1)
- SV2A (synaptic vesicle glycoprotein 2A)
- SV2B (synaptic vesicle glycoprotein 2B)
- SYN1 (synapsin I)
- SYN2 (synapsin II)
- SYT16 (synaptotagmin 16)
- TAFA4 (TAFA chemokine like family member 4)
- TSPAN7 (tetraspanin 7)
- TSPYL4 (TSPY like 4)
- TUBB4A (tubulin beta 4A class IVa)
- VSNL1 (visinin like 1)
